# positive regulation of peptidase activity

Organism: Homo sapiens
Source: Harmonizome dataset GO Biological Process Annotations 2025
Set type: biological process
Association: gene-biological process associations from curated gene annotations
Measurement: association by literature curation

Any process that increases the frequency, rate or extent of peptidase activity, the hydrolysis of peptide bonds within proteins. (Gene Ontology, GO_0010952)

Genes (12):
- VSIR (V-set immunoregulatory receptor)
- VCP (valosin containing protein)
- CTSH (cathepsin H)
- TANK (TRAF family member associated NFKB activator)
- SERPINB3 (serpin family B member 3)
- GRN (granulin precursor)
- PRELID1 (PRELI domain containing 1)
- PSENEN (presenilin enhancer, gamma-secretase subunit)
- DDRGK1 (DDRGK domain containing 1)
- RCN3 (reticulocalbin 3)
- MAPK12 (mitogen-activated protein kinase 12)
- PRSS22 (serine protease 22)

Link: http://amigo.geneontology.org/amigo/term/GO:0010952
